Organism: Homo sapiens
Source: CellMarker 2.0
Tissue: Colon
Condition: normal

Marker genes (1):
- DCLK1 (doublecortin like kinase 1): experiment (PMID 22749579)

Cell type: Intestinal stem cell, Colon
Cell Ontology: CL:0000034
Papers: Immunolocalization of DCAMKL-1, a putative intestinal stem cell marker, in normal colonic tissue. Pathology, research and practice 2012 (PMID 22749579)
